Organism: Homo sapiens
Source: DSigDB
Evidence: approved drug, PubChem bioassay activity

Targets (26):
- THRB (thyroid hormone receptor beta): Potency 11.2202 uM; Potency 22.3872 uM; Potency 31.6228 uM; Potency 44.6684 uM
- TOP1 (DNA topoisomerase I)
- HDAC6 (histone deacetylase 6)
- RGS12 (regulator of G protein signaling 12)
- PPARG (peroxisome proliferator activated receptor gamma)
- HTT (huntingtin): Potency 2.2387 uM
- ESR1 (estrogen receptor 1): Ratio Potency (uM) 0.476689 uM; Potency 0.4772 uM; Potency 0.5308 uM; Ratio Potency (uM) 7.56242 uM
- PPARD (peroxisome proliferator activated receptor delta)
- USP1 (ubiquitin specific peptidase 1): Potency 39.8107 uM; Potency 44.6684 uM
- BLM (BLM RecQ like helicase): Potency 14.1254 uM; Potency 16.2313 uM; Potency 28.1838 uM
- POLK (DNA polymerase kappa): Potency 5.0119 uM; Potency 11.9173 uM
- TOP2A (DNA topoisomerase II alpha)
- MAPT (microtubule associated protein tau): Potency 4.4668 uM; Potency 5.0119 uM; Potency 25.1189 uM
- TDP1 (tyrosyl-DNA phosphodiesterase 1): Potency 0.0211 uM; Potency 0.0237 uM; Potency 0.0266 uM; Potency 0.0376 uM
- CYP1A2 (cytochrome P450 family 1 subfamily A member 2)
- RUNX1 (RUNX family transcription factor 1): Potency 0.2512 uM
- NR3C1 (nuclear receptor subfamily 3 group C member 1): Ratio Potency (uM) 0.700369 uM
- STK33 (serine/threonine kinase 33)
- NR1H4 (nuclear receptor subfamily 1 group H member 4): Potency 3.3489 uM
- TP53 (tumor protein p53): Potency 0.7498 uM; Ratio Potency (uM) 1.02904 uM
- AR (androgen receptor): Ratio Potency (uM) 0.952052 uM; Potency 0.9521 uM; Potency 2.1314 uM; Potency 14.9601 uM
- CBFB (core-binding factor subunit beta): Potency 0.2512 uM
- CYP19A1 (cytochrome P450 family 19 subfamily A member 1): Potency 3.7578 uM
- VDR (vitamin D receptor)
- ATAD5 (ATPase family AAA domain containing 5): Potency 0.3758 uM; ATAD5 Potency (uM) 0.510819 uM
- GNAI1 (G protein subunit alpha i1)

Compound: daunorubicin
